9-OH-RISPERIDONE
Homo sapiens, DGIdb

Targets (6):
- HTR1D (5-hydroxytryptamine receptor 1D): inhibitor; GuideToPharmacology
- HTR1A (5-hydroxytryptamine receptor 1A): inhibitor; GuideToPharmacology
- HTR2A (5-hydroxytryptamine receptor 2A): inhibitor; GuideToPharmacology
- HRH1 (histamine receptor H1): inhibitor; GuideToPharmacology
- HTR1E (5-hydroxytryptamine receptor 1E): inhibitor; GuideToPharmacology
- HTR1B (5-hydroxytryptamine receptor 1B): inhibitor; GuideToPharmacology
